M13.2 Gene transcription
Homo sapiens, BloodGen3 blood transcription modules

Module aggregate: A1
Method: co-expression across 16 blood transcriptome conditions

Genes (92):
ZRANB2, PPIL3, GPR183, CD2, RSL1D1, LPXN, LOC730432, FAM117B, NSMCE4A, NSA2, PCID2, GATD3, ARL2BP, HLA-DQA1, DENND2D, FOXO1, STAT4, LSM7, TMEM243, BCL11A, DDX47, MTSS1, AKR1B1, C1QBP, APEX1,
ZNHIT3, EPRS1, ANXA2R, NUCLEOLIN, ID2, PABPC4, NAP1L1, FYN, DDX1, CLNS1A, MCM3, BIN1, ZNF22, GIMAP6, SLC38A1, CYFIP2, CCND2, RPL22, PRKCH, ZMYM6, MRPS24, ITK, SHMT2, THAP12, LSM5,
FNBP4, LEPROTL1, ZNF302, ESD, METTL23, MDH1, ITM2A, C12orf57, DKC1, MFNG, ILF2, MAPKAPK5-AS1, DDX18, MRPL3, EPB41L4A-AS1, EIF3M, ATP6V0E2, CD47, STARD7, UBE2N, TTC3, SNRPF, TRAF3IP3, LOC439949, LOC728554,
SNRPA1, RFX5, ATM, KDM2B, ST6GAL1, MYC, IMP3, SET, DOCK10, NUP43, OCIAD2, RPAIN, TOP2B, DNMT1, EEF1D, BTN3A2, EIF3F
